Organism: Rattus norvegicus
Source: miEAA, miRTarBase mature

microRNAs (1):
rno-miR-146a-5p

microRNA set: Irak1
